Organism: Homo sapiens
Source: GenCC gene-disease validity submissions

Genes (1):
- RELT (RELT TNF receptor): supportive (autosomal dominant, Orphanet) PMID:30506946

Disease: hypocalcified amelogenesis imperfecta
Identifier: MONDO:0968955
